Bartter disease type 2
Danio rerio, Alliance of Genome Resources disease annotations

A Bartter disease that has material basis in homozygous or compound heterozygous mutation in the potassium channel ROMK gene (KCNJ1) on chromosome 11q24.

Identifier: DOID:0110143
Synonyms: BARTS2; Bartter syndrome type 2; Bartter syndrome type 2 antenatal; Hyperprostaglandin E syndrome 2; HYPOKALEMIC ALKALOSIS WITH HYPERCALCIURIA 2, ANTENATAL; KCNJ1-RELATED CONDITION
Parent terms: is a Bartter disease
Evidence codes: IEA electronic annotation

Associated genes (7):
- kcnj1a.1 (potassium inwardly rectifying channel subfamily J member 1a, tandem duplicate 1): implicated via orthology, IEA based on KCNJ1 (Hsa), Kcnj1 (Mmu)
- kcnj1a.3 (potassium inwardly rectifying channel subfamily J member 1a, tandem duplicate 3): implicated via orthology, IEA based on KCNJ1 (Hsa), Kcnj1 (Mmu)
- kcnj1b (potassium inwardly rectifying channel subfamily J member 1b): implicated via orthology, IEA based on KCNJ1 (Hsa), Kcnj1 (Mmu)
- kcnj1a.4 (potassium inwardly rectifying channel subfamily J member 1a, tandem duplicate 4): implicated via orthology, IEA based on KCNJ1 (Hsa), Kcnj1 (Mmu)
- kcnj1a.6 (potassium inwardly rectifying channel subfamily J member 1a, tandem duplicate 6): implicated via orthology, IEA based on KCNJ1 (Hsa), Kcnj1 (Mmu)
- kcnj1a.5 (potassium inwardly rectifying channel subfamily J member 1a, tandem duplicate 5): implicated via orthology, IEA based on KCNJ1 (Hsa), Kcnj1 (Mmu)
- kcnj1a.2 (potassium inwardly rectifying channel subfamily J member 1a, tandem duplicate 2): implicated via orthology, IEA based on KCNJ1 (Hsa), Kcnj1 (Mmu)
